Organism: Homo sapiens
Source: miEAA, GO Annotations indirect mature

microRNAs (319):
hsa-miR-6742-3p, hsa-miR-191-5p, hsa-miR-605-5p, hsa-miR-802, hsa-miR-939-5p, hsa-miR-1976, hsa-miR-3135b, hsa-miR-6727-3p, hsa-miR-1307-3p, hsa-miR-190b-5p, hsa-miR-181b-5p, hsa-miR-299-5p, hsa-miR-4294, hsa-miR-3652, hsa-miR-3622b-5p, hsa-miR-515-5p, hsa-miR-1302, hsa-miR-495-3p, hsa-miR-548s, hsa-miR-4284, hsa-miR-152-3p, hsa-miR-223-5p, hsa-miR-519e-5p, hsa-miR-301a-3p, hsa-miR-548b-3p,
hsa-miR-144-5p, hsa-miR-148b-3p, hsa-miR-3926, hsa-miR-3666, hsa-miR-130b-3p, hsa-miR-1203, hsa-miR-30b-5p, hsa-miR-524-5p, hsa-miR-1247-3p, hsa-miR-6852-5p, hsa-miR-6791-3p, hsa-miR-4681, hsa-miR-128-3p, hsa-miR-6511b-5p, hsa-miR-24-3p, hsa-miR-6499-3p, hsa-let-7f-5p, hsa-miR-4286, hsa-miR-1343-3p, hsa-miR-519d-5p, hsa-miR-1236-3p, hsa-miR-3132, hsa-miR-19a-3p, hsa-miR-4639-3p, hsa-miR-30c-5p,
hsa-miR-106b-5p, hsa-miR-6716-5p, hsa-miR-6893-5p, hsa-miR-499b-3p, hsa-miR-590-3p, hsa-let-7a-5p, hsa-miR-4298, hsa-miR-181b-2-3p, hsa-miR-4667-5p, hsa-miR-548x-5p, hsa-miR-21-5p, hsa-miR-548d-3p, hsa-miR-4691-3p, hsa-miR-548h-3p, hsa-miR-181c-5p, hsa-miR-6811-5p, hsa-miR-26b-3p, hsa-miR-4666a-3p, hsa-miR-202-3p, hsa-miR-377-3p, hsa-miR-139-5p, hsa-miR-506-5p, hsa-miR-25-5p, hsa-miR-302f, hsa-miR-6763-5p,
hsa-miR-6845-3p, hsa-miR-4700-5p, hsa-miR-140-5p, hsa-miR-518a-5p, hsa-miR-519a-3p, hsa-miR-4301, hsa-miR-181b-3p, hsa-miR-6741-5p, hsa-miR-1468-3p, hsa-miR-484, hsa-miR-130a-3p, hsa-miR-124-3p, hsa-miR-6741-3p, hsa-miR-7850-5p, hsa-miR-5007-3p, hsa-miR-15b-5p, hsa-miR-379-3p, hsa-miR-4262, hsa-miR-940, hsa-miR-4442, hsa-miR-190a-3p, hsa-miR-3133, hsa-miR-342-3p, hsa-miR-135a-5p, hsa-miR-190a-5p,
hsa-miR-449b-3p, hsa-miR-4649-3p, hsa-miR-149-5p, hsa-miR-219b-3p, hsa-miR-4455, hsa-miR-4495, hsa-miR-335-5p, hsa-miR-7704, hsa-miR-498-5p, hsa-miR-519d-3p, hsa-miR-218-5p, hsa-miR-6747-3p, hsa-let-7i-5p, hsa-miR-658, hsa-miR-6829-3p, hsa-miR-939-3p, hsa-miR-1284, hsa-miR-6739-5p, hsa-miR-1283, hsa-miR-1304-3p, hsa-miR-4430, hsa-miR-4539, hsa-miR-539-5p, hsa-miR-548ao-5p, hsa-miR-23b-5p,
hsa-miR-20a-5p, hsa-miR-92b-3p, hsa-miR-6825-5p, hsa-miR-3140-5p, hsa-miR-4485-5p, hsa-miR-3659, hsa-miR-6827-3p, hsa-miR-4760-5p, hsa-miR-1228-3p, hsa-miR-98-5p, hsa-miR-300, hsa-miR-197-5p, hsa-miR-4531, hsa-miR-641, hsa-miR-6733-5p, hsa-miR-4722-5p, hsa-miR-187-5p, hsa-miR-6895-3p, hsa-miR-4668-5p, hsa-miR-93-5p, hsa-miR-26b-5p, hsa-miR-6776-5p, hsa-miR-629-3p, hsa-miR-216a-3p, hsa-miR-5589-5p,
hsa-let-7f-1-3p, hsa-miR-6792-5p, hsa-let-7c-5p, hsa-miR-520d-5p, hsa-miR-4735-5p, hsa-miR-3605-5p, hsa-miR-6746-5p, hsa-let-7e-5p, hsa-miR-1185-2-3p, hsa-miR-106a-5p, hsa-miR-3613-3p, hsa-miR-5585-5p, hsa-miR-519b-3p, hsa-miR-203b-3p, hsa-miR-7106-5p, hsa-miR-511-3p, hsa-miR-92a-3p, hsa-miR-6783-3p, hsa-miR-129-5p, hsa-miR-6782-5p, hsa-miR-7-2-3p, hsa-miR-4709-5p, hsa-miR-615-3p, hsa-let-7g-5p, hsa-miR-548c-3p,
hsa-miR-504-3p, hsa-miR-4658, hsa-miR-5698, hsa-miR-380-3p, hsa-miR-2277-3p, hsa-miR-20b-5p, hsa-miR-520h, hsa-miR-6890-3p, hsa-miR-548g-5p, hsa-miR-593-3p, hsa-miR-5680, hsa-miR-1908-5p, hsa-miR-3153, hsa-miR-5011-5p, hsa-miR-5695, hsa-miR-4668-3p, hsa-miR-6765-3p, hsa-miR-548aw, hsa-miR-548bb-3p, hsa-miR-4638-5p, hsa-miR-574-5p, hsa-miR-548f-5p, hsa-miR-3664-5p, hsa-miR-7158-3p, hsa-miR-744-5p,
hsa-miR-7-1-3p, hsa-miR-98-3p, hsa-miR-17-5p, hsa-miR-660-3p, hsa-miR-5583-3p, hsa-let-7a-3p, hsa-miR-27b-3p, hsa-miR-8089, hsa-miR-4768-3p, hsa-miR-6733-3p, hsa-miR-4786-5p, hsa-miR-4731-5p, hsa-miR-8053, hsa-miR-132-3p, hsa-miR-5094, hsa-miR-181d-5p, hsa-miR-142-3p, hsa-miR-4307, hsa-miR-3190-5p, hsa-miR-6790-5p, hsa-miR-4279, hsa-miR-143-5p, hsa-miR-27a-3p, hsa-miR-30e-5p, hsa-miR-718,
hsa-miR-200b-3p, hsa-miR-23a-5p, hsa-miR-4251, hsa-miR-4803, hsa-miR-548aj-5p, hsa-miR-4684-5p, hsa-miR-139-3p, hsa-miR-620, hsa-miR-1229-5p, hsa-miR-212-3p, hsa-miR-1281, hsa-miR-891b, hsa-miR-3150a-3p, hsa-miR-454-3p, hsa-miR-122-5p, hsa-miR-653-3p, hsa-miR-30a-5p, hsa-let-7f-2-3p, hsa-miR-548z, hsa-miR-1343-5p, hsa-miR-6808-5p, hsa-miR-410-3p, hsa-miR-6794-3p, hsa-miR-3121-3p, hsa-miR-548ac,
hsa-miR-625-3p, hsa-miR-4458, hsa-miR-1270, hsa-miR-4669, hsa-miR-3689d, hsa-miR-4708-3p, hsa-miR-3155b, hsa-miR-4420, hsa-miR-450b-5p, hsa-miR-4517, hsa-miR-199a-5p, hsa-miR-499a-3p, hsa-miR-340-3p, hsa-miR-381-3p, hsa-miR-4722-3p, hsa-miR-493-3p, hsa-miR-193b-3p, hsa-miR-4500, hsa-let-7d-5p, hsa-miR-205-3p, hsa-miR-4428, hsa-miR-4789-5p, hsa-miR-4717-5p, hsa-miR-3913-3p, hsa-miR-301b-3p,
hsa-miR-519c-3p, hsa-miR-6771-5p, hsa-miR-5693, hsa-miR-526b-3p, hsa-miR-3617-5p, hsa-miR-5688, hsa-miR-6818-3p, hsa-miR-1185-1-3p, hsa-miR-203a-3p, hsa-miR-2276-3p, hsa-miR-7851-3p, hsa-miR-3155a, hsa-miR-30d-5p, hsa-miR-6851-5p, hsa-miR-181a-5p, hsa-miR-19b-3p, hsa-miR-3175, hsa-miR-548ax, hsa-miR-1972, hsa-miR-4795-5p, hsa-miR-411-3p, hsa-miR-3681-3p, hsa-miR-3942-3p, hsa-miR-4295, hsa-miR-527,
hsa-miR-200c-3p, hsa-miR-6083, hsa-miR-877-3p, hsa-miR-1277-5p, hsa-miR-4772-3p, hsa-miR-138-5p, hsa-miR-199a-3p, hsa-let-7b-3p, hsa-miR-2392, hsa-miR-520g-3p, hsa-miR-8061, hsa-miR-889-3p, hsa-miR-6867-5p, hsa-miR-4648, hsa-miR-6894-5p, hsa-let-7b-5p, hsa-miR-6084, hsa-miR-148a-3p, hsa-miR-1827

microRNA set: regulation of protein metabolic process (GO:0051246)
